Gene set: Organic Cation Transport (GO:0015695)
Species: Homo sapiens
Database: Enrichr library GO Biological Process 2026
Set type: genes annotated to a Gene Ontology biological process
Resource: http://www.geneontology.org/

Genes (74):
- AQP8 (aquaporin 8)
- CLN3 (CLN3 lysosomal/endosomal transmembrane protein, battenin)
- FLVCR1 (FLVCR choline and heme transporter 1)
- FLVCR2 (FLVCR choline and putative heme transporter 2)
- LLGL2 (LLGL scribble cell polarity complex component 2)
- RALBP1 (ralA binding protein 1)
- SEC14L1 (SEC14 like lipid binding 1)
- SLC18B1 (solute carrier family 18 member B1)
- SLC19A2 (solute carrier family 19 member 2)
- SLC19A3 (solute carrier family 19 member 3)
- SLC1A1 (solute carrier family 1 member 1)
- SLC1A4 (solute carrier family 1 member 4)
- SLC1A5 (solute carrier family 1 member 5)
- SLC22A1 (solute carrier family 22 member 1)
- SLC22A16 (solute carrier family 22 member 16)
- SLC22A2 (solute carrier family 22 member 2)
- SLC22A3 (solute carrier family 22 member 3)
- SLC22A4 (solute carrier family 22 member 4)
- SLC22A5 (solute carrier family 22 member 5)
- SLC25A15 (solute carrier family 25 member 15)
- SLC25A2 (solute carrier family 25 member 2)
- SLC25A26 (solute carrier family 25 member 26)
- SLC25A29 (solute carrier family 25 member 29)
- SLC25A42 (solute carrier family 25 member 42)
- SLC25A48 (solute carrier family 25 member 48)
- SLC29A3 (solute carrier family 29 member 3)
- SLC29A4 (solute carrier family 29 member 4)
- SLC32A1 (solute carrier family 32 member 1)
- SLC35F2 (solute carrier family 35 member F2)
- SLC35F3 (solute carrier family 35 member F3)
- SLC35F4 (solute carrier family 35 member F4)
- SLC35F5 (solute carrier family 35 member F5)
- SLC35G4 (solute carrier family 35 member G4)
- SLC36A1 (solute carrier family 36 member 1)
- SLC36A2 (solute carrier family 36 member 2)
- SLC36A3 (solute carrier family 36 member 3)
- SLC36A4 (solute carrier family 36 member 4)
- SLC38A1 (solute carrier family 38 member 1)
- SLC38A2 (solute carrier family 38 member 2)
- SLC38A3 (solute carrier family 38 member 3)
- SLC38A5 (solute carrier family 38 member 5)
- SLC38A6 (solute carrier family 38 member 6)
- SLC38A7 (solute carrier family 38 member 7)
- SLC38A9 (solute carrier family 38 member 9)
- SLC3A2 (solute carrier family 3 member 2)
- SLC43A1 (solute carrier family 43 member 1)
- SLC43A2 (solute carrier family 43 member 2)
- SLC44A1 (solute carrier family 44 member 1)
- SLC44A2 (solute carrier family 44 member 2 (CTL2 blood group))
- SLC44A4 (solute carrier family 44 member 4)
- SLC44A5 (solute carrier family 44 member 5)
- SLC47A1 (solute carrier family 47 member 1)
- SLC47A2 (solute carrier family 47 member 2)
- SLC5A7 (solute carrier family 5 member 7)
- SLC66A1 (solute carrier family 66 member 1)
- SLC67A1 (solute carrier family 67 member 1)
- SLC6A12 (solute carrier family 6 member 12)
- SLC6A14 (solute carrier family 6 member 14)
- SLC6A15 (solute carrier family 6 member 15)
- SLC6A17 (solute carrier family 6 member 17)
- SLC6A2 (solute carrier family 6 member 2)
- SLC6A20 (solute carrier family 6 member 20)
- SLC6A6 (solute carrier family 6 member 6)
- SLC6A7 (solute carrier family 6 member 7)
- SLC6A9 (solute carrier family 6 member 9)
- SLC7A1 (solute carrier family 7 member 1)
- SLC7A2 (solute carrier family 7 member 2)
- SLC7A3 (solute carrier family 7 member 3)
- SLC7A5 (solute carrier family 7 member 5)
- SLC7A6 (solute carrier family 7 member 6)
- SLC7A7 (solute carrier family 7 member 7)
- SLC7A8 (solute carrier family 7 member 8)
- SLCO3A1 (solute carrier organic anion transporter family member 3A1)
- TSPO2 (translocator protein 2)
